Autosomal dominant primary hypomagnesemia with hypocalciuria
Homo sapiens, Orphanet rare diseases and associated genes

A mild form of familial primary hypomagnesemia (FPH), characterized by extreme weakness, tetany and convulsions. Secondary disturbances in calcium excretion are observed.

Identifier: ORPHA:34528
Parent terms: is a Disorder of magnesium transport; is a Genetic renal tubular disease; is a Rare renal tubular disease

Associated genes (1):
- FXYD2 (FXYD domain containing ion transport regulator 2): disease-causing germline mutation(s), PMID:17980699
